# Hyper-Beta-Alaninemia

Organism: Homo sapiens
Source: Rat Genome Database disease ontology annotations
Evidence codes: IAGP association of genotype and phenotype

Genes annotated directly (5):
- NUBPL (NUBP iron-sulfur cluster assembly factor, mitochondrial): IAGP from ClinVar PMID:20818383; IAGP from ClinVar PMID:23553477
- RTN4IP1 (reticulon 4 interacting protein 1): IAGP from ClinVar PMID:28492532
- GLS (glutaminase): IAGP from ClinVar PMID:25741868
- TRA2B (transformer 2 beta homolog): IAGP from ClinVar PMID:25741868
- SLC25A42 (solute carrier family 25 member 42): IAGP from ClinVar PMID:25741868

Identifier: DOID:9000631
Synonyms: Hyperalaninemia
Parent terms: is a visual epilepsy; is a recurrent hypersomnia
